Organism: Homo sapiens
Source: Harmonizome dataset GeneRIF Biological Term Annotations
Set type: biological term
Association: gene-biological term associations from literature-supported statements describing functions of genes
Measurement: association by literature curation

Genes (58):
- ADORA2A (adenosine A2a receptor)
- CRYAB (crystallin alpha B)
- HSD17B10 (hydroxysteroid 17-beta dehydrogenase 10)
- VEGFA (vascular endothelial growth factor A)
- PARP1 (poly(ADP-ribose) polymerase 1)
- BRCA1 (BRCA1 DNA repair associated)
- BDKRB2 (bradykinin receptor B2)
- APP (amyloid beta precursor protein)
- DBH (dopamine beta-hydroxylase)
- AMH (anti-Mullerian hormone)
- TNFRSF1B (TNF receptor superfamily member 1B)
- TNFRSF1A (TNF receptor superfamily member 1A)
- HAMP (hepcidin antimicrobial peptide)
- COL18A1 (collagen type XVIII alpha 1 chain)
- MFGE8 (milk fat globule EGF and factor V/VIII domain containing)
- MAP2K1 (mitogen-activated protein kinase kinase 1)
- HCRT (hypocretin neuropeptide precursor)
- ALB (albumin)
- SPP1 (secreted phosphoprotein 1)
- HSPA1A (heat shock protein family A (Hsp70) member 1A)
- TARDBP (TAR DNA binding protein)
- IGF1 (insulin like growth factor 1)
- C1S (complement C1s)
- ELN (elastin)
- TP53 (tumor protein p53)
- KDR (kinase insert domain receptor)
- SLCO2A1 (solute carrier organic anion transporter family member 2A1)
- PTGS2 (prostaglandin-endoperoxide synthase 2)
- PRKN (parkin RBR E3 ubiquitin protein ligase)
- PSEN1 (presenilin 1)
- MLN (motilin)
- CHRNA7 (cholinergic receptor nicotinic alpha 7 subunit)
- MMP9 (matrix metallopeptidase 9)
- NOX1 (NADPH oxidase 1)
- PINK1 (PTEN induced kinase 1)
- BACE1 (beta-secretase 1)
- HSP90AA1 (heat shock protein 90 alpha family class A member 1)
- CD226 (CD226 molecule)
- RPS6 (ribosomal protein S6)
- BDKRB1 (bradykinin receptor B1)
- EGFL7 (EGF like domain multiple 7)
- SERPINE1 (serpin family E member 1)
- APOE (apolipoprotein E)
- MIF (macrophage migration inhibitory factor)
- LEP (leptin)
- XBP1 (X-box binding protein 1)
- CR2 (complement C3d receptor 2)
- NR3C1 (nuclear receptor subfamily 3 group C member 1)
- ALDH1A1 (aldehyde dehydrogenase 1 family member A1)
- AR (androgen receptor)
- HSPB1 (heat shock protein family B (small) member 1)
- TIMELESS (timeless circadian regulator)
- COMT (catechol-O-methyltransferase)
- TTR (transthyretin)
- ACVRL1 (activin A receptor like type 1)
- HMOX1 (heme oxygenase 1)
- CASP1 (caspase 1)
- BDNF (brain derived neurotrophic factor)

Gene set: agematched
